Organism: Homo sapiens
Source: Probes & Drugs

Targets (8):
- ALDH1A1 (aldehyde dehydrogenase 1 family member A1): biochemical pActivity 4.75
- HSD17B10 (hydroxysteroid 17-beta dehydrogenase 10): biochemical pActivity 4.6
- LEF: biochemical pActivity 5.5
- KDM4E (lysine demethylase 4E): biochemical pActivity 4.5
- SLC16A1 (solute carrier family 16 member 1): cellular pActivity 6.07
- SLC16A3 (solute carrier family 16 member 3): cellular pActivity 6.34
- HPGD (15-hydroxyprostaglandin dehydrogenase): biochemical pActivity 4.6
- ALOX15 (arachidonate 15-lipoxygenase): biochemical pActivity 4.8

Compound: Coumarin D 1421
